# PeBoW complex

Organism: Homo sapiens
Source: HGNC gene groups

The PeBoW complex is essential for cell proliferation and maturation of the large ribosomal subunit in mammalian cells. References: PMID:17353269, PMID:27409667.

Members (3):
- BOP1 (BOP1 ribosomal biogenesis factor)
- PES1 (pescadillo ribosomal biogenesis factor 1)
- WDR12 (WD repeat domain 12)

Identifier: HGNC group 1732
Parent terms: subgroup of Large ribosomal subunit biogenesis complex
